# acute chest syndrome

Organism: Xenopus tropicalis
Source: Alliance of Genome Resources disease annotations
Evidence codes: IEA electronic annotation

A lung disease that involves a vasoocclusive crisis of the pulmonary vasculature seen in patients with sickle cell anemia. The crisis is initiated by a lung infection, and the resulting inflammation and loss of oxygen tension leads to sickling of red cells and further vasoocclusion. The disease has symptom fever, has symptom pleuritic chest pain, has symptom tachypnea, has symptom cough, has symptom hypoxemia, has symptom marked leukocytosis, and has symptom diffuse infiltrates on chest radiograph.

Associated genes (12):
- cttn (cortactin): implicated via orthology, IEA based on CTTN (Hsa)
- gstm1 (glutathione S-transferase mu 1): implicated via orthology, IEA based on GSTM1 (Hsa)
- gstt1 (glutathione S-transferase theta 1): implicated via orthology, IEA based on GSTT1 (Hsa)
- hbe1 (hemoglobin subunit epsilon 1): implicated via orthology, IEA based on HBB (Hsa)
- hbe1.2 (hemoglobin subunit epsilon gene 2): implicated via orthology, IEA based on HBB (Hsa)
- hbg2 (hemoglobin subunit gamma 2): implicated via orthology, IEA based on HBB (Hsa)
- hmox1 (heme oxygenase 1): implicated via orthology, IEA based on HMOX1 (Hsa)
- LOC101735171 (hemoglobin subunit beta-2): implicated via orthology, IEA based on HBB (Hsa)
- nos3 (nitric oxide synthase 3): implicated via orthology, IEA based on NOS3 (Hsa)
- vegfa (vascular endothelial growth factor A): implicated via orthology, IEA based on VEGFA (Hsa)
- vegfb (vascular endothelial growth factor B): implicated via orthology, IEA based on VEGFA (Hsa)
- XB5745823 (uncharacterized XB5745823): implicated via orthology, IEA based on HBB (Hsa)

Identifier: DOID:1584
Synonyms: acute chest syndrome in sickle cell disease; Acute Chest Syndromes
Parent terms: is a sickle cell anemia; is a syndrome; is a lung disease; is a Respiration Disorders
